ruffle organization
Gallus gallus, Gene Ontology annotations

A process that is carried out at the cellular level which results in the assembly, arrangement of constituent parts, or disassembly of a ruffle, a projection at the leading edge of a crawling cell.

Identifier: GO:0031529
Synonyms: ruffle organisation
Parent terms: is a plasma membrane bounded cell projection organization
Child terms with annotated genes: ruffle assembly (6)
Aspect: biological process
Evidence codes: IEA electronic annotation

Genes annotated directly: involved in, IEA (5):
CARMIL1 CORO1B CSF1R PLEKHA1 LIMA1

Further genes annotated to more specific terms (6):
- AIF1L (allograft inflammatory factor 1 like)
- ARF6 (ADP ribosylation factor 6)
- BAG4 (BAG cochaperone 4)
- INPP5K (inositol polyphosphate-5-phosphatase K)
- PIP5K1A (phosphatidylinositol-4-phosphate 5-kinase type 1 alpha)
- RAC1 (ras-related C3 botulinum toxin substrate 1 (rho family, small GTP binding protein Rac1))
